ribonucleoside-diphosphate reductase activity, thioredoxin disulfide as acceptor
Arabidopsis thaliana, Gene Ontology annotations

Catalysis of the reaction: 2'-deoxyribonucleoside diphosphate + thioredoxin disulfide + H2O = ribonucleoside diphosphate + thioredoxin. Thioredoxin disulfide is the oxidized form of thioredoxin.

Identifier: GO:0004748
Parent terms: is a ribonucleoside-diphosphate reductase activity
Aspect: molecular function
Evidence codes: IBA biological aspect of ancestor; IDA direct assay; IEA electronic annotation; ISS sequence or structural similarity

Genes annotated directly (3):
- TSO2 (Ferritin/ribonucleotide reductase-like family protein): enables, IEA
- RNR2A (ribonucleotide reductase 2A): enables, IDA PMID:10542051; IEA; ISS PMID:7821432
- RNR1 (ribonucleotide reductase 1): enables, IEA; ISS; IBA
